ADGRG6 (Homo sapiens): relations recorded in MSigDB transcription factor motif sets

ADGRG6 has its expression controlled by ATP12A; FOXO4; GATA1; NR3C1; TCF3; ZEB1.